# arterial endothelial cell fate commitment (GO:0060844)

Organism: Mus musculus
Source: miEAA, GO Annotations indirect mature

microRNAs (1):
mmu-miR-133a-5p
